# N-acetylglucosamine transmembrane transporter activity

Organism: Macaca mulatta
Source: Gene Ontology annotations
Aspect: molecular function
Evidence codes: IEA electronic annotation

Enables the transfer of N-acetylglucosamine from one side of a membrane to the other. The D isomer of N-acetylglucosamine is a common structural unit of glycoproteins in plants, bacteria and animals; it is often the terminal sugar of an oligosaccharide group of a glycoprotein.

Genes annotated directly (1):
- UNC93A (unc-93 homolog A): enables, IEA

Identifier: GO:0015572
Synonyms: D-GlcNAc transmembrane transporter activity; N-acetyl-D-glucosamine transmembrane transporter activity; N-acetylchitosamine transmembrane transporter activity
Parent terms: is a carbohydrate derivative transmembrane transporter activity
